mature chylomicron
Homo sapiens, Gene Ontology annotations

A chylomicron that contains apolipoprotein C2 (APOC2), a cofactor for lipoprotein lipase (LPL) activity, and has a mean diameter of 500 nm and density of 0.95g/ml. Mature chylomicron particles transport exogenous (dietary) lipids from the intestines to other body tissues, via the blood and lymph.

Identifier: GO:0034359
Parent terms: is a chylomicron
Aspect: cellular component
Evidence codes: IBA biological aspect of ancestor; IDA direct assay

Genes annotated directly (1):
- APOB (apolipoprotein B): part of, IDA PMID:4363408; IBA
